Organism: Homo sapiens
Source: miEAA, miRBase Seed family mature

microRNAs (2):
hsa-miR-6773-5p hsa-miR-6724-5p

microRNA set: UGGGCCC
